GO0050996 positive regulation of lipid catabolic process
Homo sapiens, miEAA, miRWalk GO mature

microRNAs (7):
- hsa-miR-204-5p
- hsa-miR-205-5p
- hsa-miR-21-5p
- hsa-miR-342-3p
- hsa-miR-31-5p
- hsa-miR-96-5p
- hsa-miR-1-3p
